Organism: Rattus norvegicus
Source: Rat Genome Database disease ontology annotations
Evidence codes: ISO sequence orthology; ISS sequence or structural similarity

Genes annotated directly (2):
- Shox1 (SHOX homeobox 1): ISO from CTD; ISO from OMIM; ISO from ClinVar PMID:11403039
- Shox2 (SHOX homeobox 2): ISS from MouseDO

Disease: Leri-Weill dyschondrosteosis
An osteochondrodysplasia characterized by abnormal shortening of the forearms and lower legs, abnormal misalignment of the wrist (Madelung deformity of the wrist), and associated short stature and has material basis in heterozygous defects in the pseudoautosomal genes SHOX or SHOXY or by deletion of the SHOX downstream regulatory domain.
Identifier: DOID:0060847
Synonyms: Leri-Weil syndrome; LWD; Léri-Weill dyschondrosteosis
Parent terms: is a osteochondrodysplasia; is a Growth Disorders
